McCune Albright syndrome
Rattus norvegicus, Rat Genome Database disease ontology annotations

A syndrome that is characterized by polyostotic fibrous dysplasia, precocious puberty, and café-au-lait spots and has material basis in spontaneous post zygotic missense mutation at ARG201 or Gln227 of the GNAS gene during embryogenesis.

Identifier: DOID:1858
Synonyms: Albright's disease; Albright's disease of bone; Albright's syndrome; Albright's syndrome with precocious puberty; Albright-Mccune-Sternberg syndrome; Albright-Sternberg syndrome
Parent terms: is a autosomal genetic disease; is a syndrome; is a Fibrous Dysplasia of Bone
Evidence codes: ISO sequence orthology

Genes annotated directly (2):
- Gnas (GNAS complex locus): ISO from OMIM; ISO from ClinVar PMID:10980525; ISO from CTD PMID:1594625
- Igfbp3 (insulin-like growth factor binding protein 3): treatment, ISO PMID:16720661
